proteasome regulatory particle
Gallus gallus, Gene Ontology annotations

A multisubunit complex, which caps one or both ends of the proteasome core complex. This complex recognizes and unfolds ubiquitinated proteins, and translocates them to the proteasome core complex.

Identifier: GO:0005838
Synonyms: PA700-dependent proteasome activator
Parent terms: is a protein-containing complex; part of proteasome accessory complex
Child terms with annotated genes: proteasome regulatory particle, base subcomplex (9); proteasome regulatory particle, lid subcomplex (10)
Aspect: cellular component
Evidence codes: IEA electronic annotation

Genes annotated directly: part of, IEA (6):
PSMD3, PSMD7, PSMC1, PSMD8, PSMD11, PSMD12

Further genes annotated to more specific terms (13):
PSMC5, PSMD13, PSMD1, PSMD5, PSMD10, PSMD14, PSMD4, SHFM1, PSMD6, PSMD2, PSMC6, ADRM1, PSMD9
